Neonatal respiratory distress
Homo sapiens, Human Phenotype Ontology gene annotations

Respiratory difficulty as newborn.

Identifier: HP:0002643
Synonyms: Infantile respiratory distress; Newborn respiratory distress; Respiratory distress, neonatal
Parent terms: is a Respiratory insufficiency
Child terms with annotated genes: Neonatal inspiratory stridor (2); Neonatal asphyxia (14)

Genes with this phenotype in their diseases (168):
- DNAI2: primary ciliary dyskinesia 9 (OMIM:612444, 3/5); Primary ciliary dyskinesia (ORPHA:244, frequent)
- WT1: Denys-Drash syndrome (OMIM:194080, 1/1)
- MT-TT: Lethal infantile mitochondrial myopathy (ORPHA:254857, occasional)
- CCNO: Primary ciliary dyskinesia (ORPHA:244, frequent)
- NUP214: encephalopathy, acute, infection-induced, susceptibility to, 9 (OMIM:618426, 2/3)
- CACHD1 (cache domain containing 1): Davis-Wells syndrome (OMIM:621566, 1/4)
- EMILIN1: arterial tortuosity-bone fragility syndrome (OMIM:620908, 3/6)
- DAW1: Primary ciliary dyskinesia (ORPHA:244, frequent)
- LONP1: Pyruvate dehydrogenase E1-alpha deficiency (ORPHA:79243, occasional)
- NHEJ1: Cernunnos-XLF deficiency (OMIM:611291, 1/1)
- XYLT1: Desbuquois dysplasia 2 (OMIM:615777, 4/7)
- NPHP3: Renal-hepatic-pancreatic dysplasia (ORPHA:294415, frequent)
- PBX1: Renal hypoplasia, bilateral (ORPHA:97362, occasional)
- MMADHC: methylmalonic acidemia cblD type (OMIM:620953, 1/1)
- ODAD1: Primary ciliary dyskinesia (ORPHA:244, frequent)
- RYR1: Central core disease (ORPHA:597, very rare)
- MYH3 (myosin heavy chain 3): Autosomal recessive multiple pterygium syndrome (ORPHA:2990, frequent)
- ALDH1A2: diaphragmatic hernia 4, with cardiovascular defects (OMIM:620025, 1/3)
- COX14: mitochondrial complex IV deficiency, nuclear type 10 (OMIM:619053, 1/1)
- SOX9: campomelic dysplasia (OMIM:114290, 3/5); Isolated Pierre Robin sequence (ORPHA:718, frequent)
- SBDS: Shwachman-Diamond syndrome 1 (OMIM:260400)
- FOXF1: alveolar capillary dysplasia with misalignment of pulmonary veins (OMIM:265380)
- CFAP74: Primary ciliary dyskinesia (ORPHA:244, frequent)
- PAX2: Renal hypoplasia, bilateral (ORPHA:97362, occasional)
- SLC30A9 (solute carrier family 30 member 9): psychomotor regression-oculomotor apraxia-movement disorder-nephropathy syndrome (OMIM:617595, 1/1)
- IKZF2: ICHAD syndrome (OMIM:621234, 2/2)
- NALCN: congenital contractures of the limbs and face, hypotonia, and developmental delay (OMIM:616266, 9/11)
- DNAAF5: primary ciliary dyskinesia 18 (OMIM:614874, 8/9); Primary ciliary dyskinesia (ORPHA:244, frequent)
- HACD1: congenital myopathy 11 (OMIM:619967, 1/7)
- SPAG1: Primary ciliary dyskinesia (ORPHA:244, frequent); primary ciliary dyskinesia 28 (OMIM:615505, 11/13)
- ABCA3: interstitial lung disease due to ABCA3 deficiency (OMIM:610921, 30/37)
- CFAP300: ciliary dyskinesia, primary, 38 (OMIM:618063, 3/3); Primary ciliary dyskinesia (ORPHA:244, frequent)
- AHDC1: AHDC1-related intellectual disability - obstructive sleep apnea - mild dysmorphism syndrome (OMIM:615829, 1/1)
- DST: congenital myopathy 29 (OMIM:621510, 10/14); hereditary sensory and autonomic neuropathy type 6 (OMIM:614653, 2/3)
- PLAGL1: Paternal uniparental disomy of chromosome 6 syndrome (ORPHA:96191, very frequent)
- SPOP: neurodevelopmental disorder with microcephaly and dysmorphic facies (OMIM:618828, 1/2)
- GLUL (glutamate-ammonia ligase): congenital brain dysgenesis due to glutamine synthetase deficiency (OMIM:610015, 2/2)
- NEK8: Renal-hepatic-pancreatic dysplasia (ORPHA:294415, frequent)
- RPGR: Primary ciliary dyskinesia (ORPHA:244, frequent)
- KAT6A: KAT6-related intellectual disability-craniofacial anomalies-cardiac defects syndrome (ORPHA:457193, frequent); autosomal dominant intellectual disability-craniofacial anomalies-cardiac defects syndrome (OMIM:616268)
- CUL7: 3M syndrome 1 (OMIM:273750)
- GAS2L2: Primary ciliary dyskinesia (ORPHA:244, frequent)
- COLQ: Synaptic congenital myasthenic syndrome (ORPHA:98915, occasional)
- ODAD2: primary ciliary dyskinesia 23 (OMIM:615451, 5/12); Primary ciliary dyskinesia (ORPHA:244, frequent)
- PLCB3: spondylometaphyseal dysplasia with corneal dystrophy (OMIM:618961, 2/2)
- WFDC2: bronchiectasis and nasal polyposis (OMIM:620984, 3/3)
- COL13A1 (collagen type XIII alpha 1 chain): Synaptic congenital myasthenic syndrome (ORPHA:98915, occasional)
- HYMAI: Paternal uniparental disomy of chromosome 6 syndrome (ORPHA:96191, very frequent)
- RUNX2: cleidocranial dysplasia 1 (OMIM:119600)
- RCC1: infection-induced acute-onset axonal neuropathy (OMIM:621333, 1/1)
- ABCB11: Intrahepatic cholestasis of pregnancy (ORPHA:69665, occasional)
- KIAA0753: short-rib thoracic dysplasia 21 without polydactyly (OMIM:619479, 1/1)
- DNAAF2: Primary ciliary dyskinesia (ORPHA:244, frequent)
- ZFPM2: diaphragmatic hernia 3 (OMIM:610187, 2/2)
- DRC2: Primary ciliary dyskinesia (ORPHA:244, frequent); primary ciliary dyskinesia 27 (OMIM:615504, 1/3)
- FBN1: Neonatal Marfan syndrome (ORPHA:284979, very frequent)
- SLC27A4: Ichthyosis-prematurity syndrome (ORPHA:88621, very frequent)
- ITGA3: epidermolysis bullosa, junctional 7, with interstitial lung disease and nephrotic syndrome (OMIM:614748)
- FGF4: Short-Rib Thoracic Dysplasia 22 without Polydactyly (OMIM:621260, 2/3)
- GPC3: Simpson-Golabi-Behmel syndrome type 1 (OMIM:312870, 1/1)
- DNAAF1: Primary ciliary dyskinesia (ORPHA:244, frequent)
- ODAD3 (outer dynein arm docking complex subunit 3): Primary ciliary dyskinesia (ORPHA:244, frequent)
- OFD1: Simpson-Golabi-Behmel syndrome type 2 (OMIM:300209, 1/3); Primary ciliary dyskinesia (ORPHA:244, frequent)
- GSC: short stature-auditory canal atresia-mandibular hypoplasia-skeletal anomalies syndrome (OMIM:602471, 1/4)
- NME5: Primary ciliary dyskinesia (ORPHA:244, frequent)
- TOR1A: arthrogryposis multiplex congenita 5 (OMIM:618947, 1/1)
- NPHS1: congenital nephrotic syndrome, Finnish type (OMIM:256300)
- DPM2: congenital muscular dystrophy with intellectual disability and severe epilepsy (OMIM:615042)
- NEK10: ciliary dyskinesia, primary, 44 (OMIM:618781, 2/9); Primary ciliary dyskinesia (ORPHA:244, frequent)
- PIK3CD: Combined immunodeficiency with facio-oculo-skeletal anomalies (ORPHA:221139, frequent)
- GMPPA (GDP-mannose pyrophosphorylase A): alacrima, achalasia, and impaired intellectual development syndrome (OMIM:615510, 2/2)
- ASCC1: spinal muscular atrophy with congenital bone fractures 2 (OMIM:616867, 2/2)
- GRM7: neurodevelopmental disorder with seizures, hypotonia, and brain imaging abnormalities (OMIM:618922, 5/11)
- DRC1: primary ciliary dyskinesia 21 (OMIM:615294, 1/4); Primary ciliary dyskinesia (ORPHA:244, frequent)
- DNAAF6: ciliary dyskinesia, primary, 36, X-linked (OMIM:300991, 2/4); Primary ciliary dyskinesia (ORPHA:244, frequent)
- SNAP25: congenital myasthenic syndrome 18 (OMIM:616330, 1/1)
- CCDC39: primary ciliary dyskinesia 14 (OMIM:613807, 9/11); Primary ciliary dyskinesia (ORPHA:244, frequent)
- AEBP1: Ehlers-Danlos syndrome, classic-like, 2 (OMIM:618000, 1/5)
- RSPH9: primary ciliary dyskinesia 12 (OMIM:612650, 4/12); Primary ciliary dyskinesia (ORPHA:244, frequent)
- UGGT1: Congenital disorder of glycosylation, type IICC (OMIM:621381, 3/3)
- ASXL1: Bohring-Opitz syndrome (OMIM:605039, 2/7)
- STK36: Primary ciliary dyskinesia (ORPHA:244, frequent)
- CCDC40 (coiled-coil domain 40 molecular ruler complex subunit): primary ciliary dyskinesia 15 (OMIM:613808, 25/35); Primary ciliary dyskinesia (ORPHA:244, frequent)
- TRAF7: cardiac, facial, and digital anomalies with developmental delay (OMIM:618164, 4/7)
- PEX1: peroxisome biogenesis disorder 1A (Zellweger) (OMIM:214100, 1/1)
- CLXN: Primary ciliary dyskinesia (ORPHA:244, frequent)
- ZC4H2: Wieacker-Wolff syndrome (OMIM:314580)
- NPC2: Niemann-Pick disease, type C2 (OMIM:607625, 1/8)
- DDX3X (DEAD-box helicase 3 X-linked): Toriello-Carey syndrome (ORPHA:3338, occasional)
- NSF: developmental and epileptic encephalopathy 96 (OMIM:619340, 2/2)
- DNAH9: Primary ciliary dyskinesia (ORPHA:244, frequent)
- RSPH4A: primary ciliary dyskinesia 11 (OMIM:612649, 4/12); Primary ciliary dyskinesia (ORPHA:244, frequent)
- DNAAF11 (dynein axonemal assembly factor 11): Primary ciliary dyskinesia (ORPHA:244, frequent)
- DRC4: Primary ciliary dyskinesia (ORPHA:244, frequent)
- SPEF2: Primary ciliary dyskinesia (ORPHA:244, frequent)
- ARSL (arylsulfatase L): Brachytelephalangic chondrodysplasia punctata (ORPHA:79345, occasional)
- NKX2-1: Brain-lung-thyroid syndrome (ORPHA:209905, frequent); brain-lung-thyroid syndrome (OMIM:610978, 3/3)
- LAMB2: Synaptic congenital myasthenic syndrome (ORPHA:98915, occasional)
- MTM1: X-linked myotubular myopathy (OMIM:310400, 33/41)
- INPP4A: neurodevelopmental disorder with growth impairment, quadriparesis, and poor or absent speech (OMIM:621354, 1/1)
- SUCLG1: mitochondrial DNA depletion syndrome 9 (OMIM:245400)
- BRWD1: Primary ciliary dyskinesia (ORPHA:244, frequent)
- CHASERR: neurodevelopmental disorder with dysmorphic facies, absent speech and ambulation, and brain abnormalities (OMIM:621012, 1/1)
- TRIP4: spinal muscular atrophy with congenital bone fractures 1 (OMIM:616866, 5/5)
- KNSTRN: Combined immunodeficiency with facio-oculo-skeletal anomalies (ORPHA:221139, frequent)
- COX6A2: mitochondrial complex IV deficiency, nuclear type 18 (OMIM:619062, 1/2)
- NDUFB10: mitochondrial complex 1 deficiency, nuclear type 35 (OMIM:619003, 1/1)
- FOXJ1: Primary ciliary dyskinesia (ORPHA:244, frequent); ciliary dyskinesia, primary, 43 (OMIM:618699, 4/6)
- DNAI1: Primary ciliary dyskinesia (ORPHA:244, frequent)
- RALGAPA1 (Ral GTPase activating protein catalytic subunit alpha 1): neurodevelopmental disorder with hypotonia, neonatal respiratory insufficiency, and thermodysregulation (OMIM:618797, 4/4)
- SFTPB: surfactant metabolism dysfunction, pulmonary, 1 (OMIM:265120); Neonatal acute respiratory distress syndrome due to SP-B deficiency (ORPHA:217563, very frequent)
- HYDIN: primary ciliary dyskinesia 5 (OMIM:608647, 8/9); Primary ciliary dyskinesia (ORPHA:244, frequent)
- PLEC: epidermolysis bullosa simplex 5B, with muscular dystrophy (OMIM:226670)
- CPT2: carnitine palmitoyl transferase II deficiency, neonatal form (OMIM:608836, 1/2); Carnitine palmitoyl transferase II deficiency, neonatal form (ORPHA:228308, frequent)
- PTH1R: Metaphyseal chondrodysplasia, Jansen type (ORPHA:33067, occasional)
- DNAL1: Primary ciliary dyskinesia (ORPHA:244, frequent)
- ZMYND10: primary ciliary dyskinesia 22 (OMIM:615444, 34/41); Primary ciliary dyskinesia (ORPHA:244, frequent)
- DNAH7 (dynein axonemal heavy chain 7): Primary ciliary dyskinesia (ORPHA:244, frequent)
- MED16: Guillouet-Gordon syndrome (OMIM:621220, 8/8)
- NR1H4: Intrahepatic cholestasis of pregnancy (ORPHA:69665, occasional)
- RAPSN: congenital myasthenic syndrome 11 (OMIM:616326, 1/4)
- MCIDAS: Primary ciliary dyskinesia (ORPHA:244, frequent)
- UBE3B (ubiquitin protein ligase E3B): oculocerebrofacial syndrome, Kaufman type (OMIM:244450, 2/4)
- PSKH1: cholestasis, progressive familial intrahepatic, 13 (OMIM:620962, 1/1)
- DNAJB13: primary ciliary dyskinesia 34 (OMIM:617091, 1/3); Primary ciliary dyskinesia (ORPHA:244, frequent)
- DNAAF3: Primary ciliary dyskinesia (ORPHA:244, frequent)
- PLCB4 (phospholipase C beta 4): auriculocondylar syndrome 2B (OMIM:620458, 1/2)
- CANT1: Desbuquois dysplasia 1 (OMIM:251450, 3/9)
- CHRNG: autosomal recessive multiple pterygium syndrome (OMIM:265000, 4/11); Autosomal recessive multiple pterygium syndrome (ORPHA:2990, frequent)
- DNAH11: Primary ciliary dyskinesia (ORPHA:244, frequent)
- CFAP221: Primary ciliary dyskinesia (ORPHA:244, frequent)
- EIF4A3: Richieri Costa-Pereira syndrome (ORPHA:3102, frequent)
- RSPH3: primary ciliary dyskinesia 32 (OMIM:616481, 3/5); Primary ciliary dyskinesia (ORPHA:244, frequent)
- ATP8B1: Intrahepatic cholestasis of pregnancy (ORPHA:69665, occasional)
- RSPH1: primary ciliary dyskinesia 24 (OMIM:615481, 4/12); Primary ciliary dyskinesia (ORPHA:244, frequent)
- DNAH5: primary ciliary dyskinesia 3 (OMIM:608644, 3/5); Primary ciliary dyskinesia (ORPHA:244, frequent)
- ALG14 (ALG14 UDP-N-acetylglucosaminyltransferase subunit): myopathy, epilepsy, and progressive cerebral atrophy (OMIM:619036, 3/5)
- PTCD3: combined oxidative phosphorylation deficiency 51 (OMIM:619057, 1/1)
- SPINK5: Netherton syndrome (OMIM:256500, 1/1)
- NFASC: neurodevelopmental disorder with central and peripheral motor dysfunction (OMIM:618356, 1/1)
- DNAJC21: Shwachman-Diamond syndrome 1 (OMIM:260400)
- GNB2: neurodevelopmental disorder with hypotonia and dysmorphic facies (OMIM:619503, 1/12)
- NME8: Primary ciliary dyskinesia (ORPHA:244, frequent)
- ABCB4: Intrahepatic cholestasis of pregnancy (ORPHA:69665, occasional)
- ALDH7A1 (aldehyde dehydrogenase 7 family member A1): pyridoxine-dependent epilepsy caused by ALDH7A1 mutant (OMIM:266100, 4/5); Pyridoxine-dependent-developmental and epileptic encephalopathy (ORPHA:3006, frequent)
- MLYCD: malonic aciduria (OMIM:248360, 3/9)
- ABCC6: arterial calcification, generalized, of infancy, 1 (OMIM:208000, 1/2)
- SRP54: Shwachman-Diamond syndrome 1 (OMIM:260400)
- MADD: deeah syndrome (OMIM:619004, 7/14); neurodevelopmental disorder with dysmorphic facies, impaired speech, and hypotonia (OMIM:619005, 3/9)
- RNU5B-1: neurodevelopmental disorder with seizures and joint laxity (OMIM:621302, 1/1)
- TTC12: Primary ciliary dyskinesia (ORPHA:244, frequent)
- FGFR3 (fibroblast growth factor receptor 3): thanatophoric dysplasia type 1 (OMIM:187600, 1/1)
- LRRC56: Primary ciliary dyskinesia (ORPHA:244, frequent)
- SMPD4: neurodevelopmental disorder with microcephaly, arthrogryposis, and structural brain anomalies (OMIM:618622, 14/17)
- DMPK: Congenital-onset Steinert myotonic dystrophy (ORPHA:589821, frequent)
- MDFIC: lymphatic malformation 12 (OMIM:620014, 4/7)
- PDHA1: Pyruvate dehydrogenase E1-alpha deficiency (ORPHA:79243, occasional)
- PLPBP: Pyridoxine-dependent-developmental and epileptic encephalopathy (ORPHA:3006, frequent)
- DNAAF4: primary ciliary dyskinesia 25 (OMIM:615482, 7/12); Primary ciliary dyskinesia (ORPHA:244, frequent)
- ENPP1: arterial calcification, generalized, of infancy, 1 (OMIM:208000, 1/2)
- GLYCTK: D-glyceric aciduria (OMIM:220120, 1/3)
- DNAAF19: Primary ciliary dyskinesia (ORPHA:244, frequent)
- DNAH1: Primary ciliary dyskinesia (ORPHA:244, frequent)
- SNRPB (small nuclear ribonucleoprotein polypeptides B and B1): cerebrocostomandibular syndrome (OMIM:117650); Cerebrocostomandibular syndrome (ORPHA:1393, very frequent)
- CSGALNACT1: skeletal dysplasia, mild, with joint laxity and advanced bone age (OMIM:618870, 2/2)
- CFAP298: Primary ciliary dyskinesia (ORPHA:244, frequent); primary ciliary dyskinesia 26 (OMIM:615500, 4/4)
- ODAD4: primary ciliary dyskinesia 35 (OMIM:617092, 1/3); Primary ciliary dyskinesia (ORPHA:244, frequent)
- PSMD12: Stankiewicz-Isidor syndrome (OMIM:617516, 1/6)

Further genes annotated to more specific terms (12):
- BIN1 (bridging integrator 1)
- COG7 (component of oligomeric golgi complex 7)
- DNM2 (dynamin 2)
- GALK1 (galactokinase 1)
- HSD3B2 (hydroxy-delta-5-steroid dehydrogenase, 3 beta- and steroid delta-isomerase 2)
- KIF22 (kinesin family member 22)
- MTMR14 (myotubularin related protein 14)
- MYF6 (myogenic factor 6)
- RNF168 (ring finger protein 168)
- SCN4A (sodium voltage-gated channel alpha subunit 4)
- SHPK (sedoheptulokinase)
- YWHAZ (tyrosine 3-monooxygenase/tryptophan 5-monooxygenase activation protein zeta)
